Organism: Mus musculus
Source: Alliance of Genome Resources disease annotations
Evidence codes: IEA electronic annotation

Associated genes (1):
- Plau (plasminogen activator, urokinase): implicated via orthology, IEA based on PLAU (Hsa)

Disease: Quebec platelet disorder
A blood platelet disease characterized by autosomal dominant inheritance of delayed onset bleeding after challenge, moderate to severe bleeding tendencies, frequent ecchymoses, mucocutaneous bleeding, muscle and joint bleeds and platelet alpha-granule degradation that has material basis in heterozygous tandem duplication of the PLAU gene on chromosome 10q22.
Identifier: DOID:0111050
Synonyms: BDPLT5; Bleeding Disorder, Platelet-Type, 5; Factor V Quebec; QPD
Parent terms: is a factor V deficiency; is a blood platelet disease
